Organism: Mus musculus
Source: Mouse Genome Informatics, Mammalian Phenotype annotations of single-gene genotypes

Genes whose perturbation gives this phenotype (6):
- Rab10 (RAB10, member RAS oncogene family): Rab10<tm1Tax>/Rab10<tm1Tax> PMID:25860786
- Vac14 (Vac14 homolog (S. cerevisiae)): Vac14<Gt(RRP155)Byg>/Vac14<Gt(RRP155)Byg> PMID:17956977
- Hexb (hexosaminidase B): Hexb<lysd>/Hexb<lysd> PMID:31547903
- Litaf (LPS-induced TN factor): Litaf<tm1.1Cwc>/Litaf<tm1.1Cwc> PMID:23576546; Litaf<tm1.1Cwc>/Litaf<+> PMID:23576546; Litaf<tm1.2Cwc>/Litaf<tm1.2Cwc> PMID:23576546
- tsl: tsl/tsl
- Chchd10 (coiled-coil-helix-coiled-coil-helix domain containing 10): Chchd10<em8Lutzy>/Chchd10<+> PMID:30877432

Further genes annotated to more specific terms (61):
Borcs6, Lyset, Clcn7, Herc2, Vps35, Washc4, Laptm4b, Atp6v0a1, Acp2, Plekhm1, Zfyve26, Borcs7, Pink1, Bloc1s1, Tpcn2, Kif5b, Cryba1, Bloc1s2, Ctsl, Borcs5, Gaa, skc38, Man2b1, Atm, Glmp,
Arsa, Lgmn, Atg5, Tmem106b, Spg11, Aga, Lyst, Sgsh, Naglu, Lamtor1, Rab29, Cln3, Gnptab, Npc2, Smcr8, Mfsd8, Rab7, Lrrk2, Ap3b1, BC004004, Gusb, Tpp1, Atp13a2, Uvrag, Idua,
Neu1, Fuca1, Coq7, Rab8a, Hgsnat, Vps54, Asah1, Ncoa7, skc37, Ctsa, Sort1

Phenotype: abnormal vacuole morphology
any structural anomaly in the closed structures, found only in eukaryotic cells, that are completely surrounded by unit membrane and contain liquid material
Identifier: MP:0020851
Parent terms: is a abnormal intracellular organelle morphology
Child terms with annotated genes: abnormal lysosome morphology (62)
